Isolated follicle stimulating hormone deficiency
Homo sapiens, Orphanet rare diseases and associated genes

A rare congenital hypogonadotropic hypogonadism characterized by hypogonadism due to selective deficiency of follicle stimulating hormone (FSH). Clinical manifestations are primary amenorrhea, absent or incomplete breast development, and infertility in women, and small testes, azoospermia, and infertility in men. Luteinizing hormone is elevated in the gonadotropin-releasing hormone stimulation test, while the FSH response is impaired.

Identifier: ORPHA:52901
Parent terms: is a Congenital hypogonadotropic hypogonadism; is a Rare female infertility due to hypothalamic-pituitary-gonadal axis disorder of genetic origin

Associated genes (1):
- FSHB (follicle stimulating hormone subunit beta): disease-causing germline mutation(s) (loss of function), PMID:15705395
